# high pitched voice

Organism: Homo sapiens
Source: Harmonizome dataset HPO Gene-Disease Associations
Set type: phenotype
Association: gene-phenotype associations by mapping disease genes to disease phenotypes
Measurement: association by data aggregation

An abnormal increase in the pitch (frequency) of the voice. (Human Phenotype Ontology, HP_0001620)

Genes (17):
- ADAMTSL2 (ADAMTS like 2)
- BLM (BLM RecQ like helicase)
- ERCC4 (ERCC excision repair 4, endonuclease catalytic subunit)
- FAM111A (FAM111 trypsin like peptidase A)
- GHR (growth hormone receptor)
- HSPG2 (heparan sulfate proteoglycan 2)
- MED12 (mediator complex subunit 12)
- ORC4 (origin recognition complex subunit 4)
- PCNT (pericentrin)
- POC1A (POC1 centriolar protein A)
- POLD1 (DNA polymerase delta 1, catalytic subunit)
- RBBP8 (RB binding protein 8, endonuclease)
- RIN2 (Ras and Rab interactor 2)
- SELENON (selenoprotein N)
- SERPINH1 (serpin family H member 1)
- SMARCAL1 (SNF2 related chromatin remodeling annealing helicase 1)
- TRIM37 (tripartite motif containing 37)

Link: http://compbio.charite.de/hpoweb/showterm?id=HP:0001620
